GO term: plasma membrane raft
Species: Canis lupus familiaris
Database: Gene Ontology annotations
Description: A membrane raft that is part of the plasma membrane.
Identifier: GO:0044853
Parent terms: is a membrane raft; is a plasma membrane region
Child terms with annotated genes: caveola (59)
Aspect: cellular component
Evidence codes: IBA biological aspect of ancestor; IEA electronic annotation; ISS sequence or structural similarity

Genes annotated directly (7):
- CAV2 (caveolin 2): located in, ISS PMID:15569306
- CD177 (CD177 molecule): is active in, IBA | located in, IEA
- LYPD4 (LY6/PLAUR domain containing 4): is active in, IBA | located in, IEA
- RECK (reversion inducing cysteine rich protein with kazal motifs): is active in, IEA
- TEX101 (testis expressed 101): is active in, IBA | located in, IEA
- TLR1 (toll like receptor 1): is active in, IEA
- TLR2 (toll like receptor 2): is active in, IEA

Genes annotated directly: located in, IEA (13):
- LCP2 (lymphocyte cytosolic protein 2)
- PRKACA (protein kinase cAMP-activated catalytic subunit alpha)
- TRABD2B (TraB domain containing 2B)
- EZR (ezrin)
- CALHM1 (calcium homeostasis modulator 1)
- ITGAM (integrin subunit alpha M)
- SKAP1 (src kinase associated phosphoprotein 1)
- MYO1A (myosin IA)
- TRABD2A (TraB domain containing 2A)
- ORAI1 (ORAI calcium release-activated calcium modulator 1)
- HAS2 (hyaluronan synthase 2)
- PRKAR1A (protein kinase cAMP-dependent type I regulatory subunit alpha)
- ADD2 (adducin 2)

Further genes annotated to more specific terms (58):
MAPK3, CAVIN3, POPDC1, CAV1, ENTPD1, ADTRP, SLC6A3, ADRA1B, CAVIN1, TRPC4, FLOT2, SCARB1, LRP8, CBL, CAV3, HTR2A, CDH1, A0A8I3NHW4, IRS1, MAPK1, CAVIN2, FXYD1, ADCY8, ADRA1A, F2R,
BMPR2, AQP1, NOS3, HDAC6, LRP6, SCN5A, SRC, HCK, SMPD2, CAVIN4, LIPE, NOS1, DLC1, ASAH2, CD36, PLVAP, A0A8I3SCQ1, PACSIN2, SMO, HSP90AA1, KCNMA1, KIF18A, BMPR1A, CLN3, FLOT1,
PLPP1, LRRK2, JAK2, TGFBR2, CDH13, LOC489647, CORO1C, CTNNB1
